ceramide cholinephosphotransferase activity (GO:0047493)
Homo sapiens, miEAA, GO Annotations indirect mature

microRNAs (183):
hsa-let-7a-3p, hsa-let-7b-3p, hsa-let-7f-1-3p, hsa-miR-106a-5p, hsa-miR-106b-5p, hsa-miR-124-3p, hsa-miR-125b-1-3p, hsa-miR-1262, hsa-miR-1279, hsa-miR-1293, hsa-miR-1295b-3p, hsa-miR-1295b-5p, hsa-miR-130a-3p, hsa-miR-130b-3p, hsa-miR-133a-3p, hsa-miR-142-3p, hsa-miR-143-3p, hsa-miR-1468-3p, hsa-miR-154-3p, hsa-miR-17-5p, hsa-miR-181c-5p, hsa-miR-186-3p, hsa-miR-190a-5p, hsa-miR-190b-5p, hsa-miR-1912-3p,
hsa-miR-192-5p, hsa-miR-197-3p, hsa-miR-1976, hsa-miR-19a-3p, hsa-miR-19b-3p, hsa-miR-205-3p, hsa-miR-20a-5p, hsa-miR-20b-5p, hsa-miR-2114-3p, hsa-miR-221-5p, hsa-miR-27a-3p, hsa-miR-27b-3p, hsa-miR-300, hsa-miR-301a-3p, hsa-miR-301b-3p, hsa-miR-302a-3p, hsa-miR-302b-3p, hsa-miR-302c-3p, hsa-miR-302d-3p, hsa-miR-302e, hsa-miR-32-3p, hsa-miR-32-5p, hsa-miR-323a-5p, hsa-miR-335-5p, hsa-miR-33a-5p,
hsa-miR-3609, hsa-miR-3613-3p, hsa-miR-3621, hsa-miR-363-5p, hsa-miR-3666, hsa-miR-3668, hsa-miR-3689a-5p, hsa-miR-3689b-5p, hsa-miR-3689e, hsa-miR-3689f, hsa-miR-372-3p, hsa-miR-373-3p, hsa-miR-375-3p, hsa-miR-376a-3p, hsa-miR-376b-3p, hsa-miR-377-5p, hsa-miR-379-3p, hsa-miR-380-3p, hsa-miR-381-3p, hsa-miR-3924, hsa-miR-3973, hsa-miR-411-3p, hsa-miR-4263, hsa-miR-4295, hsa-miR-4328,
hsa-miR-4477a, hsa-miR-4483, hsa-miR-4495, hsa-miR-454-3p, hsa-miR-4666a-3p, hsa-miR-4701-3p, hsa-miR-4722-3p, hsa-miR-4731-5p, hsa-miR-4733-5p, hsa-miR-4755-3p, hsa-miR-4764-3p, hsa-miR-4770, hsa-miR-4775, hsa-miR-4796-3p, hsa-miR-487a-3p, hsa-miR-495-3p, hsa-miR-5009-3p, hsa-miR-500b-3p, hsa-miR-5089-5p, hsa-miR-5094, hsa-miR-512-3p, hsa-miR-5193, hsa-miR-519a-3p, hsa-miR-519b-3p, hsa-miR-519c-3p,
hsa-miR-519d-3p, hsa-miR-520a-3p, hsa-miR-520b-3p, hsa-miR-520c-3p, hsa-miR-520d-3p, hsa-miR-520d-5p, hsa-miR-520e-3p, hsa-miR-520g-3p, hsa-miR-520h, hsa-miR-524-5p, hsa-miR-526b-3p, hsa-miR-548a-5p, hsa-miR-548ab, hsa-miR-548ad-5p, hsa-miR-548ae-5p, hsa-miR-548ah-5p, hsa-miR-548aj-5p, hsa-miR-548ak, hsa-miR-548am-5p, hsa-miR-548ap-5p, hsa-miR-548aq-5p, hsa-miR-548ar-5p, hsa-miR-548as-5p, hsa-miR-548au-5p, hsa-miR-548av-5p,
hsa-miR-548aw, hsa-miR-548ay-5p, hsa-miR-548az-5p, hsa-miR-548b-5p, hsa-miR-548bb-5p, hsa-miR-548c-5p, hsa-miR-548d-5p, hsa-miR-548f-5p, hsa-miR-548g-5p, hsa-miR-548h-5p, hsa-miR-548i, hsa-miR-548j-5p, hsa-miR-548k, hsa-miR-548l, hsa-miR-548o-5p, hsa-miR-548t-5p, hsa-miR-548w, hsa-miR-548x-5p, hsa-miR-548y, hsa-miR-5589-5p, hsa-miR-559, hsa-miR-5684, hsa-miR-5688, hsa-miR-576-3p, hsa-miR-576-5p,
hsa-miR-603, hsa-miR-605-5p, hsa-miR-6086, hsa-miR-6088, hsa-miR-615-3p, hsa-miR-619-5p, hsa-miR-6506-5p, hsa-miR-655-5p, hsa-miR-656-5p, hsa-miR-660-3p, hsa-miR-6727-3p, hsa-miR-6736-5p, hsa-miR-6741-5p, hsa-miR-6745, hsa-miR-6747-3p, hsa-miR-6756-5p, hsa-miR-6766-5p, hsa-miR-6791-3p, hsa-miR-6802-3p, hsa-miR-6829-3p, hsa-miR-6832-5p, hsa-miR-7-1-3p, hsa-miR-7-2-3p, hsa-miR-744-5p, hsa-miR-7852-3p,
hsa-miR-8054, hsa-miR-8073, hsa-miR-876-3p, hsa-miR-885-3p, hsa-miR-888-5p, hsa-miR-93-5p, hsa-miR-98-3p, hsa-miR-98-5p
